Inherited acute myeloid leukemia
Homo sapiens, DisGeNET, curated associations

UMLS: C4707228
Class: Neoplastic Process

Associated genes (4):
- CEBPA (CCAAT enhancer binding protein alpha): score 0.30; ORPHANET; 1 papers
- GATA2 (GATA binding protein 2): score 0.30; ORPHANET; 2 papers
- TGM6 (transglutaminase 6): score 0.30; ORPHANET; 1 papers
- ERCC6L2 (ERCC excision repair 6 like 2): score 0.30; ORPHANET; 1 papers
